Set: Organelle inner membrane
Species: Homo sapiens
Database: Enrichr library Jensen COMPARTMENTS
Set type: proteins located in a subcellular compartment
Resource: http://compartments.jensenlab.org/

Genes (540):
TIMM10B, TIMM50, EFHD1, SDHD, MRPS12, MRPL43, MRPL18, TMEM126B, SLC25A43, COXFA4L2, NDUFC2-KCTD14, ACAD9, AIFM1, MRS2, SUN2, SIRT5, SLC3A1, ACAT1, PRKAR2B, MRPL19, MRPL24, GCAT, OPA1, NDUFV1, MRPS18C,
ALDH3A2, SLC25A30, MRPS26, ATP5MJ, COQ2, TMPO, ATP5MF, MRPL16, SFXN5, LMNB1, BDH1, MRPL36, MRPL35, NDUFV2, LYN, NRM, LMNB2, MRPL2, TIMM44, ALAS2, SAMM50, IMMP1L, AFG3L2, CNP, ETFDH,
NDUFV3, ACAD11, COX6A1, ATAD3B, DPY19L4, TERB1, MRPL37, SUN5, NDUFAB1, PMPCB, MRPL53, SLC25A13, ATP5MC2, MICOS10, MCU, DHFR2, GPAM, MRPS7, NDUFB7, DUSP18, ERN1, UNC50, PTPMT1, COX7C, MT-CO1,
STOML2, NEMP1, ABCA8, MRPL28, SMIM20, LDHD, MRPL51, TTC19, P2RX7, NDUFS3, TIMM22, MAIP1, TYMS, SRC, SLC25A36, NDUFS6, GRPEL1, MRPS35, NDUFAF6, COQ5, MTG2, MRPL11, SLC9B2, HCCS, NUTF2,
CPOX, SLC25A23, FAM169A, MICOS13, DHODH, IDH2, ATP5F1E, MRPS28, MTCH2, NDUFS2, TIMMDC1, MCUB, MRPL21, MATR3, SLC25A12, COX6B1, CHCHD6, MRPS5, UQCRH, NDUFC2, SQOR, MTFP1, ATP5PF, KMO, NDUFA10,
TMEM120B, COXFA4L3, MDH2, MRPL39, SLC25A21, E7EVK2, MTARC2, CYP11B1, ANKLE1, COX6B2, PRODH, MRPL40, SLC25A38, ATP1B4, PLA2G4A, MAJIN, EXOG, TIMM9, MRPS6, COX5A, COQ3, MPC1, NDUFA6, L2HGDH, ABCB7,
MRPL27, COX18, PRODH2, TIMM17A, ECI1, ATP5F1A, MRPL49, MRPL9, TUFM, LETM2, NDUFS8, MRPS33, SLC25A48, COX6A2, CPT2, MYOC, MT-ND5, HIGD2A, ABCA9, NDUFC1, TIMM23, NDUFA5, FOXRED1, NDUFAF1, MT-ND6,
SLC25A20, MT-ND4, GOT2, MRPL3, COX7A1, LBR, SLC25A53, NDUFB8, UQCRQ, NDUFA8, TMEM43, RNF13, GPD2, ACADVL, NDUFB3, SLC25A45, MRPL20, SLC25A37, MCUR1, CYP24A1, MRPL17, SLC25A19, MRPS25, NDUFA9, COQ6,
SFXN1, MRPL22, MRPS11, TIMM10, CYP11A1, COX15, ROMO1, NDUFB5, COX4I2, NDUFAF5, HSD3B2, PLA2G4B, PSEN1, MRPL46, GRPEL2, AIFM3, THEM4, SLC25A29, ITPR1, MRPS14, ATP5PB, COQ4, SLC25A27, HMGCS2, MT-ATP8,
MRPL34, BOK, SLC25A16, VDAC2, UQCC3, IFI27, MTCH1, PHB2, MTARC1, OXA1L, HIGD1A, MT-CO3, MICU1, UQCC2, GATM, TIMM8A, PAM16, ERAL1, ACSL5, CHCHD1, MRPL50, HERC2, MRPL42, TRAP1, TIMM17B,
MT-CYB, DHRS1, SLC25A47, MRPS10, ATP11B, ABCA12, CHDH, NDUFA7, MGST1, FAHD1, PISD, SLC25A32, PTCD3, PPOX, ALDH18A1, LEMD3, KCNH1, NDUFAF3, MT-ND2, ZMPSTE24, RHBDL3, HMGCL, COXFA4, SIRT1, HSPD1,
SDHC, CRLS1, LRPPRC, ATP5MG, CHCHD3, TMEM70, MRPS22, SLC25A51, MPV17, UQCRC1, ECSIT, MRPS9, MRPL41, SLC25A11, ATP5MC1, ATP5PD, FECH, SPNS1, NDUFAF4, STAR, HADHB, CYB5R3, MRPS34, HADH, NPAP1,
ACAA2, CYP11B2, COQ10B, TOR1AIP1, NDUFB6, SCO1, SIRT3, HADHA, DPY19L2, PHB1, P2RX1, TAMM41, NME4, MRPL54, NDUFA1, APOO, MRPL38, TMEM126A, UQCR10, ABCB6, P2RX3, MICU2, MT-ND4L, SLC25A15, SFXN2,
MRPL47, MRPL10, DUSP21, COA3, TIMM21, ATP5MK, UCP3, SURF1, SLC25A41, COX7B, FGR, ATP5PO, SLC25A31, SMDT1, NDUFB2, NDUFA11, KGD4, TRA2B, SLC25A25, PET100, YME1L1, SLC25A33, SFXN4, P2RX4, NOA1,
CKMT1B, COQ7, MRPS17, MRPS15, NEMP2, PPIF, PMPCA, MRPL23, CRAT, EMD, SUN1, COX7A2, MRPS30, HSD3B1, TMEM11, OMA1, SLC25A18, SLC25A34, SLC25A14, MPV17L2, MRPL48, LGALS3, SIRT4, NDUA7, TERB2,
SLC25A42, NDUFA13, MAOB, MRPL1, C2orf15, CPS1, AK2, COX4I1, FPGS, MRPL4, SLC25A1, UCP1, SMAD3, RHBDL1, PDK4, COX10, SDHB, DMAC2L, SLC25A28, RHBDL2, OTC, OCIAD2, NDUFS7, DPY19L3, APOOL,
DNAJC19, NDUFB1, SMAD1, SLC25A35, BCL2L1, ATP5F1D, MRPL13, NDUFA2, TIMM13, UQCRB, PINK1, TIMM23B, NDUFS5, UCP2, TMEM201, NEU4, MRPL32, TOMM22, RPS3, CSDE1, P2RX5, GHITM, ATP5MC3, SLC8B1, MT-ND3,
NIPSNAP1, ABCD3, MRPL15, NDUFA12, SLC25A6, IMMT, AURKAIP1, MRPL45, CPT1A, CLPX, ABCB10, RDH13, COA1, NDUFA3, SLC25A3, CABS1, CYC1, MRPL30, PARL, CBX3, COX8C, LETM1, IMMP2L, NDUFAF2, WDR93,
DAP3, PGS1, CYP27A1, ATAD3A, RSAD2, NDUFS4, MRPS31, VDAC1, COX8A, GHRHR, MTHFD2L, ATP5F1EP2, MRPL52, SLC25A5, DPY19L1, NDUFS1, COX7B2, BCS1L, TIMM8B, DNAJC15, UQCR11, PSEN2, ATP5F1C, MRPS21, P2RX2,
MT-CO2, MCCC1, CDS2, SLC25A52, ATP5ME, MRPS27, SCO2, SLC25A39, MRPL55, LEMD2, MRPS24, UQCRC2, UQCC1, MRPL14, SLC25A4, CKMT1A, DNAJC11, SLC25A2, NDUFB4, NDUFB11, MT-ATP6, GSTK1, MRPL44, LRRK2, COX5B,
MRPL12, NNT, GUF1, NDUFB10, NDUFB9, ATP5F1B, UQCRFS1, LETMD1, SLC25A40, SHMT2, TAFAZZIN, COX6C, MRPS18B, SLC25A44, MRPS18A, CKMT2, MRPL33, MT-ND1, SLC25A10, MPC2, SLC25A24, STAT3, SLC25A26, SLC25A22, SDHA,
COQ10A, P2RX6, MRPL58, COX7A2L, SUCLG1, MTG1, ATP5MGL, MRPS23, TST, MRPS16, SIGMAR1, COQ9, CYCS, COX11, ABCB8
